abnormal visual behavior
Drosophila melanogaster, FlyBase phenotype annotations (phenotypic class, or the anatomical structure affected)

Phenotype that is any abnormality in visual behavior (GO:0007632). 'visual behavior' is defined as: 'The behavior of an organism in response to a visual stimulus.'

Identifier: FBcv:0000411
Synonyms: visual behavior defective; visual behaviour defective
Parent terms: is a abnormal behavior
Child terms with annotated genes: abnormal optomotor response (24)
Aspect: phenotypic class

Genes whose perturbation gives this phenotype (73):
- norpA (no receptor potential A): norpA<B5> (recessive); norpA<SB37> PMID:2538432; norpA<B10> (recessive); 11 more
- Cam (Calmodulin): Cam<n339> (recessive) PMID:9363946; Cam<352> (recessive) PMID:9363946; Cam<unspecified> (recessive) PMID:9796815
- Raf (Raf oncogene): rafl<1> (recessive) PMID:19543525
- Ttc19 (Tetratricopeptide repeat domain 19): Ttc19<f05160> PMID:21278747
- rdgG (retinal degeneration G): rdgG<1>
- Rh5 (Rhodopsin 5): Rh5<N104K.ninaE> PMID:14645481
- e (ebony): e<1> PMID:24550312; e<11> PMID:15878647
- Egfr (Epidermal growth factor receptor): Egfr<flb-Elp> (dominant) PMID:1934068
- b (black): Adc<b-1> PMID:15878647
- Lar (Leukocyte-antigen-related-like): Lar<2127> (somatic clone) PMID:11683994; Lar<C12> (somatic clone) PMID:11683994; Lar<451> (somatic clone) PMID:11683994
- Appl (beta amyloid protein precursor-like): Appl<d> PMID:1389179
- apo (altered pattern orientation): apo<1> (recessive)
- Rh3 (Rhodopsin 3): Rh3<K110E.ninaE> PMID:14645481; Rh3<F133E.ninaE> PMID:14645481; Rh3<K110N.ninaE> PMID:14645481
- toi: toi<1> (recessive) PMID:19543525
- lphA (larval photokinesis A): lphA<1> (larval stage)
- hid (head involution defective): hid<GMR.PG> PMID:15664180
- rdgB (retinal degeneration B): rdgB<5> PMID:7708777; rdgB<9> (recessive)
- lphB (larval photokinesis B): lphB<1> (larval stage)
- nonA (no on or off transient A): nonA<E442A.F423A> PMID:8778301; nonA<2>; nonA<R548K> PMID:8778301; 10 more
- comt (comatose): comt<1> (heat sensitive) PMID:9728921; comt<6> (heat sensitive) PMID:9728921; comt<4> (heat sensitive) PMID:9728921
- Gycalpha99B (Guanylyl cyclase alpha-subunit at 99B): Gycα99B<2> (recessive) PMID:11567060; Gycα99B<1> (recessive) PMID:11567060; Gycα99B<5> (recessive) PMID:11567060; 1 more
- disco (disconnected): disco<2> (recessive) PMID:3113740; disco<1> (recessive) PMID:3113740; disco<4> (recessive) PMID:3113740; 1 more
- cac (cacophony): cac<S> (recessive) PMID:9649530; cac<L13> (recessive) PMID:9649530; cac<P73> (recessive) PMID:9649530; 12 more
- CarT (Carcinine transporter): CarT<Del> (adult stage) PMID:26923590
- ninaC (neither inactivation nor afterpotential C): ninaC<Δ174> PMID:10516299; ninaC<5> PMID:10516299
- inaC (inactivation no afterpotential C): inaC<2> PMID:16005297; inaC<2> (recessive) PMID:8510756
- bgm (bubblegum): bgm<1> (recessive) PMID:10373116
- rdgC (retinal degeneration C): rdgC<306> PMID:9468136
- aos (argos): aos<A254Δ5>; aos<A254Δ15>; aos<A254Δ33>
- rut (rutabaga): Adcy1<rut-2080> (adult stage) PMID:17363675
- dtr (defective transmitter release): dtr<P242>; dtr<P224>; dtr<P212>
- rl (rolled): rl<Sem> (dominant) PMID:8124723
- tim (timeless): tim<01> PMID:15664180
- Atg6 (Autophagy-related 6): Atg6<1> (adult stage, somatic clone - tissue specific) PMID:32165611
- shi (shibire): shi<1> (heat sensitive) PMID:9728921
- inaD (inactivation no afterpotential D): inaD<P215> PMID:10995823; inaD<T1> PMID:9230432; inaD<T2> PMID:9230432; 4 more
- per (period): per<01> PMID:15664180
- cyc (cycle): cyc<01> PMID:15664180
- dnc (dunce): Pde4<dnc-1> PMID:19543525; Pde4<dnc-1> (adult stage) PMID:17363675
- elav (embryonic lethal abnormal vision): elav<19> PMID:3935768; elav<19> (heat sensitive) PMID:2703940
- rol (reduced optic lobes): rol<1>
- t (tan): t<8> (recessive); t<1> PMID:24550312; t<1>
- trpl (transient receptor potential-like): trpl<302> PMID:11931743; trpl<302> PMID:10995823; trpl<302> PMID:9427248; 2 more
- rdgE (retinal degeneration E): rdgE<1> (recessive)
- verm (vermiform): verm<a.hs.PM> (adult stage, heat sensitive) PMID:18428030
- dipp-4 (defective in phototaxis plasticity 4): dipp-4<1>
- CG4476 (uncharacterized protein): CG4476<Δ1.2> PMID:17443808; CG4476<Δ1.6> PMID:17443808
- dipp-3 (defective in phototaxis plasticity 3): dipp-3<1>
- osk (oskar): osk<norka> (recessive) PMID:19543525
- rst (roughest): rst<hs.PS> (heat sensitive) PMID:7646884
- ato (atonal): ato<1> PMID:8196767
- ninaE (neither inactivation nor afterpotential E): ninaE<17> (adult stage) PMID:19303299; ninaE<S95F> (dominant) PMID:7708777; ninaE<W209stop> (dominant) PMID:7708777; 14 more
- sol (small optic lobes): sol<1> PMID:2499511
- Atg7 (Autophagy-related 7): Atg7<d4> (adult stage) PMID:32165611
- Nna1 (Nna1 carboxypeptidase): Nna1<PL90> PMID:20620870; Nna1<GD7301> PMID:20620870
- ttk (tramtrack): ttk<1> (recessive) PMID:8504931
- inaF-D (inaF-D): inaF-D<P105p> PMID:10557345
- Syx1A (Syntaxin 1A): Syx1A<3-69> (recessive, heat sensitive) PMID:9728921
- so (sine oculis): so<Drv4> PMID:8224812; so<Drv11> PMID:8224812; so<1> PMID:8224812; 2 more
- nofF (no object fixation F): nofF<S71> (recessive)
- hrp (hyperpolarizing receptor potential): hrp<1> (recessive)
- ort (ora transientless): ort<1> (recessive)
- mbm (mushroom body miniature): mbm<N337> PMID:17494699
- pk (prickle): pk<pk-sple-7> PMID:8224812; pk<pk-sple-14> PMID:8224812; pk<pk-sple-6> PMID:8224812; 5 more
- sev (sevenless): sev<P1> (heat sensitive) PMID:1658781; sev<X3> PMID:1658781; sev<AO3> PMID:1658781; 18 more
- Fic (Fic domain-containing protein): Fic<55> PMID:22544313
- Galphas (G protein alpha subunit s): Gαs<L215Q.ninaE> PMID:10516299
- Hdc (Histidine decarboxylase): Hdc<JK910> PMID:24550312; Hdc<P218> (recessive) PMID:8096176; Hdc<JK910> (recessive) PMID:9736639; 4 more
- Galphaq (G protein alpha subunit q): Gαq<1> (recessive) PMID:7576640; Gαq<1> (recessive) PMID:9796815
- oc (ocelliless): oc<uvi> (recessive) PMID:8575625
- Clk (Clock): Clk<Jrk> PMID:15664180
- Cds (CDP-diacylglycerol synthase): Cds<1> PMID:7816135
- trp (transient receptor potential): trp<9> PMID:10995823; trp<9> PMID:10557345; trp<2> (recessive) PMID:8630257; 6 more

Further genes annotated to more specific terms (12):
bi, CadN, Csp, ebo, Ekar, hypoC, Ih, P37, P43, P48, Syn, vam
